# conversion of methionyl-tRNA to N-formyl-methionyl-tRNA

Organism: Rattus norvegicus
Source: Gene Ontology annotations
Aspect: biological process
Evidence codes: IBA biological aspect of ancestor; IEA electronic annotation; ISO sequence orthology; ISS sequence or structural similarity

The modification process that results in the conversion of methionine charged on a tRNA(fMet) to N-formyl-methionine-tRNA(fMet).

Genes annotated directly (1):
- Mtfmt (mitochondrial methionyl-tRNA formyltransferase): involved in, IEA; ISS; IBA; ISO

Identifier: GO:0071951
Parent terms: is a charged-tRNA amino acid modification
